LARP7 (Homo sapiens): relations recorded in MSigDB transcription factor motif sets

LARP7 has its expression controlled by CEBPB; FOXO3; NFIL3; TEF.